Phenotype: chemical compound accumulation: absent (spermine)
Species: Saccharomyces cerevisiae S288C
Database: Saccharomyces Genome Database phenotype annotations
Parent terms: is a chemical compound accumulation: absent

Genes whose perturbation gives this phenotype (4):
- SPE1 (ornithine decarboxylase SPE1): null, classical genetics PMID:7492339
- SPE2 (adenosylmethionine decarboxylase SPE2): null, classical genetics PMID:2062864
- SPE3 (spermidine synthase): null, classical genetics PMID:9073064
- SPE4 (spermine synthase): null, classical genetics PMID:9573363
